Organism: Homo sapiens
Source: Harmonizome dataset HMDB Metabolites of Enzymes
Set type: metabolite
Association: protein-metabolite associations by manual literature curation
Measurement: association by literature curation

Genes (120):
PNLIPRP2, GAL3ST1, PLCB2, MYO9A, GMIP, PLPP3, KSR1, CDS2, KSR2, BRAF, PRKCZ, CEL, ARHGEF2, STAC2, PRKCA, CDC42BPB, TRPC3, PLCH1, LIPC, PLCG2, RAF1, ROCK1, PLEKHM1P1, PRKCI, UNC13A,
PLCD4, PDZD8, LIPE, DGKZ, PRKD2, STAC, ARHGAP29, MOGAT2, PRKCD, TRPC7, DGAT2L6, CHPT1, AWAT2, SGMS1, PRKCH, MOGAT3, PNPLA2, RAPGEF2, DAGLB, CDS1, SNTG1, PLEKHM3, RASSF5, MOGAT1, PNPLA4,
DGKI, PLCD3, ARHGAP45, CDIPT, ARAF, DGKH, RASSF1, DGKA, PITPNM1, CDC42BPA, PLCB1, CHN1, STAC3, AGK, PCYT1A, CIT, DGKK, PNLIPRP1, RACGAP1, VAV1, ARHGEF28, PLEKHM1, PNLIPRP3, PNPLA3, DGKQ,
PRKD1, PNLIP, PRKCG, PLPP1, UNC13C, PLCD1, DGKB, RASGRP3, AWAT1, TNS2, VAV3, PLCB4, DGAT2, DGKE, RASGRP1, PLPP2, DGKD, VAV2, LPL, PLCH2, PRKCQ, RASGRP2, PRKCE, DGKG, RASGRP4,
PLCG1, DEF8, LIPG, CDC42BPG, LIPF, UNC13B, PRKCB, MYO9B, PLCB3, SGMS2, DGAT1, CHN2, TRPC6, PRKD3, PLCZ1, AKAP13, PGS1, ROCK2, PLCE1, DAGLA

Gene set: DG(20:1(11Z)/20:4(8Z,11Z,14Z,17Z)/0:0)
Link: http://www.hmdb.ca/metabolites/HMDB07403
